Phenotype: resistance to chemicals: increased (sordarin)
Species: Saccharomyces cerevisiae S288C
Database: Saccharomyces Genome Database phenotype annotations
Parent terms: is a resistance to chemicals: increased

Genes whose perturbation gives this phenotype (9):
- DPH5 (diphthine synthase): null, classical genetics PMID:18627462; null, classical genetics PMID:23468660
- DPH1 (2-(3-amino-3-carboxypropyl)histidine synthase): null, classical genetics PMID:18627462; null, classical genetics PMID:23468660; null, classical genetics, increased resistance to sordarin, an antifungal inhibits EF2 in a fashion that depends on diphthamid PMID:38002337; 2 more
- EFT2 (elongation factor 2): unspecified, classical genetics PMID:19349972
- RRT2 (diphthamide synthase): null, classical genetics PMID:23468660
- FAP7 (nucleoside-triphosphatase): null, classical genetics PMID:28890337
- DPH2 (2-(3-amino-3-carboxypropyl)histidine synthase): null, classical genetics PMID:18627462; null, classical genetics PMID:23468660; null, classical genetics, increased resistance to sordarin; single mutants C106S and C107S do not protect from the antifungal  PMID:38672486; 1 more
- KTI11 (Kti11p): null, classical genetics PMID:18627462; null, classical genetics PMID:23468660
- JJJ3 (Jjj3p): null, classical genetics PMID:18627462; null, classical genetics PMID:23468660
- DPH6 (diphthine--ammonia ligase): null, classical genetics PMID:23468660
